Organism: Rattus norvegicus
Source: Gene Ontology annotations
Aspect: molecular function
Evidence codes: IEA electronic annotation; ISO sequence orthology

Genes annotated directly (2):
- Blm (BLM RecQ like helicase): enables, IEA; ISO
- Wrn (WRN RecQ like helicase): enables, ISO

Shown not to apply (1):
- Pot1 (protection of telomeres 1): enables, ISO

GO term: telomeric G-quadruplex DNA binding
Binding to telomeric G-quadruplex DNA structures, in which groups of four guanines adopt a flat, cyclic Hoogsteen hydrogen-bonding arrangement known as a guanine tetrad. The stacking of guanine tetrads results in G-quadruplex DNA structures in telomeres.
Identifier: GO:0061849
Parent terms: is a telomeric repeat DNA binding; is a G-quadruplex DNA binding
